# medial cortex septin ring

Organism: Nakaseomyces glabratus CBS 138
Source: Gene Ontology annotations
Aspect: cellular component
Evidence codes: IEA electronic annotation

A ring-shaped structure that forms at the medial cortex of a symmetrically dividing cell at the onset of cytokinesis; composed of members of the conserved family of filament forming proteins called septins as well as septin-associated proteins.

Genes annotated directly: located in, IEA (5):
- CAGL0F00275g
- CAGL0E03564g
- CAGL0I01188g
- CAGL0J00693g
- CAGL0G06754g

Identifier: GO:0036391
Parent terms: is a septin ring; is a cleavage apparatus septin structure; part of medial cortex
